ZNF26 (zinc finger protein 26)
Homo sapiens, ChEA3 tissue library, lung

Content: genes co-expressed with the factor in samples of this tissue

Co-expressed genes (300):
HNRNPA1P54, DNASE1, USP8, PLCE1, BTBD9, GDPGP1, ZNF527, ZNF506, ZNF891, ZNF397, ZDHHC15, AP1M1, GPALPP1, PDE11A, PLEKHA3, YIPF4, PARD6B, SLC35E3, PGBD4, METTL21A, SHOX, ACSF3, TTC7B, TRIM72, ME2,
RPS6KA5, NEGR1, ZNF333, XKR4, BTBD7P1, ZNF483, ZNF268, ZNF445, ZNF546, PPARA, INTS6, C15orf40, CACNA1D, TCEANC2, ZNF426, CHST12, SLITRK5, LCLAT1, ZNF562, ATP6V0A2, ZNF793, SLC38A9, RP11-307A17.2, FBXO48, RP11-38O23.4,
KCNB1, HINFP, FAM184B, RP4-569D19.5, RP11-192H23.4, MTO1, TRIM41, PCDH9, RP11-111M22.2, NPFFR1, ZNF70, AGO3, CA5A, ACOT11, C4orf36, C2CD3, CATSPER2, ATXN3, GTF2IP13, ZNF493, GRIN2B, FAM221A, PIAS2, NANOG, ZNF419,
USP49, KLHL33, CNR2, CCDC30, SPATA6L, INO80C, CYP3A5, CRYBB2P1, ZNF37BP, SCART1, PDE6A, RP11-9J18.1, ABCC9, SEPTIN14, NAALADL2, WTIP, KCNC4, MYO15A, PCDHB1, ASB3, SPATA17, SLC25A45, RP11-10O17.1, ASPA, SRGAP1,
EYS, KCNJ3, PSG2, ABCA9, CCDC122, HELB, MGAT4C, FBXL20, KIF6, KAT7, BBS5, RGMA, OPHN1, ADAMTSL3, PCDHA4, C4BPB, DPY19L2P2, CYB5R5, KCNMB1, FEM1A, WDPCP, TMEM212, ZC3H11D, RAD51D, ZNF519,
SULT1B1, RP11-1023L17.2, COL19A1, CNNM2, CLN5, RP11-308D16.2, ORC4, ANKLE1, AC073333.1, INTU, LINC02898, MS4A4E, CFAP54, ERVW-1, CCDC125, ZNF100, CYSLTR1, GOLGA8J, ATP9B, MCF2L2, TBC1D32, HYKK, RASEF, ZNHIT1, ZNF121,
FAM228B, KPNA5, CDH8, RNFT2, EFCAB11, NIBAN3, ODF2L, MYLK3, CFAP69, GADL1, FAM241A, HTRA4, SHISA9, XKR9, FSIP2, GABPB2, RDH16, GSG1, UNC80, ZNF8, ZKSCAN3, CEBPZOS, HERC2P8, DNMT3A, FTO,
ACSM2A, MTRFR, TTC34, EFCAB3, CRPPA, PARP15, TMEM182, MPV17L, GYG2P1, RPAP2, HTN1, ZNF471, TRIM73, ZBTB8B, HERC2P5, ALG11, L2HGDH, GNRHR2, ZSCAN30, LRRC57, LRCH3, CACNB4, HLA-DQA1, PEAK1, SERPINA10,
AL023806.1, GK5, STRIP2, ZNF570, ZNF788P, SLITRK4, FRK, KIR3DX1, HEMK1, PGM5P2, RP11-47I22.4, SCAND2P, LLNLF-187D8.1, RILPL1, GLIPR1L2, KIAA1328, NEDD4, STXBP4, NOPCHAP1, APOL4, ZNF670-ZNF695, ABHD18, AC008132.13, CEP43, DUX4L26,
AP3B2, STK33, TPH1, MED9, PRRG3, ZNF200, RP1-76C18.1, MIPOL1, CD47, RYR3, MARVELD3, PKD1L2, GPR82, FAM47E, USP17L7, ZBTB8A, CES3, IGFL4, RP5-1000K24.2, RP11-536C10.3, NOL9, CT476828.20, AC008072.1, KCNJ15, PRLHR,
ZNF556, MMS22L, ABRAXAS1, KIN, RP11-153M7.3, GPLD1, TCTN1, OR4A14P, NXNL2, TBC1D8B, TCAF2, UTS2B, TAF8, LRRTM4, CYB5R4, SHC4, EPB41L4A, C3orf70, ZNF850, CECR7, CYP46A1, PEX26, MOGAT3, VPS53, XPNPEP3,
CSPG4P12, CAPS2, RP11-74M13.4, ATAD3C, CFAP92, AL136097.1, EPPIN, ERCC4, TOGARAM2, LDB3, LDHAL6CP, CHP2, PPM1K, FGF13, RP11-526A4.1, EFCAB6, DNM1P51, ZBTB25, GRIN2A, RNASE10, MYORG, GALR1, SFXN2, ST3GAL2, TMEM45A
